Relations of Homo sapiens CUEDC1 in curated interaction databases, through Pathway Commons

CUEDC1 interacts with ABI2 (IntAct/BioGRID) [PMID 32296183]; APLNR (BioGRID) [PMID 33961781]; ARRDC1 (IntAct/BioGRID) [PMID 26186194, 28514442, 33961781]; ARRDC3 (IntAct/BioGRID) [PMID 28514442, 33961781]; ATP6V0A1 (BioGRID) [PMID 33961781]; BIRC6 (BioGRID) [PMID 33961781]; CD93 (BioGRID) [PMID 33961781]; CDC34 (BioGRID) [PMID 33961781]; DUSP19 (BioGRID) [PMID 26186194]; DUSP22 (IntAct/BioGRID) [PMID 28514442]; ENTREP1 (IntAct/BioGRID) [PMID 26186194, 28514442, 33961781]; ENTREP3 (IntAct/BioGRID) [PMID 28514442]; ERLEC1 (BioGRID) [PMID 33961781]; ESR1 (IntAct/BioGRID) [PMID 31527615]; H2AC4 (BioGRID) [PMID 33961781]; H2AC8 (BioGRID) [PMID 33961781]; HECW2 (BioGRID) [PMID 33961781]; HMGCS1 (BioGRID) [PMID 19953087]; IKBKG (IntAct/BioGRID) [PMID 20098747]; ILF3 (IntAct/BioGRID) [PMID 30021884]; ISG15 (BioGRID) [PMID 34599178]; ITCH (BioGRID) [PMID 33961781]; LDLRAD4 (IntAct/BioGRID) [PMID 26186194, 28514442, 33961781]; LRRC73 (BioGRID) [PMID 33961781]; LRRK2 (IntAct/BioGRID) [PMID 24510904, 29513927].
CUEDC1 interacts with MAP3K1 (BioGRID) [PMID 25260751]; MAPK1 (BioGRID) [PMID 33961781]; MAPK3 (BioGRID) [PMID 33961781]; MFHAS1 (IntAct/BioGRID) [PMID 29513927]; MRPL30 (BioGRID) [PMID 33961781]; MRPL38 (IntAct/BioGRID) [PMID 28514442]; MTMR6 (BioGRID) [PMID 33961781]; MYL12B (BioGRID) [PMID 33961781]; MYO6 (IntAct/BioGRID) [PMID 28514442, 29467281, 33961781]; NCK2 (IntAct/BioGRID) [PMID 32296183]; NEDD4 (BioGRID) [PMID 19953087]; NEDD4L (BioGRID) [PMID 19953087]; NFKBIA (IntAct/BioGRID) [PMID 26186194, 28514442, 33961781]; NHLH2 (BioGRID) [PMID 33961781]; NTAQ1 (IntAct/BioGRID) [PMID 32296183]; OIP5 (IntAct/BioGRID) [PMID 26186194, 28514442, 33961781]; OSTF1 (BioGRID) [PMID 32296183]; PLAC9 (BioGRID) [PMID 33961781]; PPP4R3B (BioGRID) [PMID 33961781]; PRKN (BioGRID) [PMID 35509820]; PTP4A3 (BioGRID) [PMID 33961781]; RBPJ (BioGRID) [PMID 33961781]; RDH13 (BioGRID) [PMID 33961781]; RPL15 (IntAct/BioGRID) [PMID 28514442]; RPS10 (BioGRID) [PMID 33961781].
CUEDC1 interacts with RPS14 (BioGRID) [PMID 33961781]; RSL1D1 (BioGRID) [PMID 33961781]; SLC10A1 (BioGRID) [PMID 33961781]; SMARCD1 (IntAct/BioGRID) [PMID 32296183]; SMURF1 (BioGRID) [PMID 20804422]; SMURF2 (BIND/IntAct/BioGRID/HPRD) [PMID 15231748, 33099540, 33961781]; SPIN1 (BioGRID) [PMID 33961781]; SRPRB (BioGRID) [PMID 26186194]; STXBP4 (BioGRID) [PMID 33961781]; SURF6 (BioGRID) [PMID 33961781]; TBP (BioGRID) [PMID 33961781]; TEX264 (BioGRID) [PMID 33961781]; TMEM171 (BioGRID) [PMID 33961781]; TMEM51 (IntAct/BioGRID) [PMID 26186194, 28514442, 33961781]; TMEM52B (IntAct/BioGRID) [PMID 28514442]; TMEM92 (IntAct/BioGRID) [PMID 26186194, 28514442, 33961781]; TOM1 (BioGRID) [PMID 30145202, 33961781]; TOM1L1 (BioGRID) [PMID 33961781]; TOM1L2 (IntAct/BioGRID) [PMID 28514442, 33961781]; TRIM25 (BioGRID) [PMID 29117863]; TRIM5 (IntAct/BioGRID) [PMID 28514442, 33961781]; TXLNG (BioGRID) [PMID 33961781]; UBA1 (IntAct) [PMID 25260751]; UBASH3A (IntAct) [PMID 35914814]; UBC (BioGRID) [PMID 28190767, 31699778].
CUEDC1 interacts with UBE2D2 (IntAct/BioGRID) [PMID 32296183]; UBE2E2 (IntAct/BioGRID) [PMID 32296183]; UBE2N (IntAct) [PMID 25260751]; UBE2V1 (IntAct) [PMID 25260751]; URGCP (BioGRID) [PMID 33961781]; WBP2 (BioGRID) [PMID 27578003]; WWP1 (BioGRID) [PMID 33961781]; YAP1 (BioGRID) [PMID 33961781]; ZNF114 (IntAct/BioGRID) [PMID 26186194, 28514442, 33961781].